Organism: Homo sapiens
Source: DisGeNET, all sources
Class: Disease or Syndrome

Score 0.3 or more (104):
CHRNA4, DYNC1H1, POLG, KCNQ2, SLC2A1, CDKL5, SLC12A5, ABAT, ACAT1, ACHE, ADCYAP1, ADORA2A, ADRA1B, AGT, ALAD, ALPL, APEX1, APOE, ATP7A, BCHE, BDNF, CAT, CCK, CHAT, CHRM1,
CHRNA3, CHRNA5, CHRNA7, CHRNB4, CLU, ABCC2, CNR1, CRH, CYP11A1, DRD1, DRD2, DRD3, FAAH, FGF2, FOXG1, FOS, GABRA5, GAD2, GAMT, GNB3, GRIA2, GRIK1, HTR1A, HTR1B, IDH2,
IFNB1, IL1B, IL6, IMPA1, INS, KCNA2, KCNJ11, LEP, LETM1, MECP2, MT3, NGF, NGFR, NOS1, NOS2, NPY, OPRK1, OPRM1, OXT, PAM, PDYN, POMC, PRKCD, PTGS2, PVALB,
REST, SLC1A1, SLC6A1, SLC6A2, SLC8A1, SLC8A3, SOD2, SST, SSTR2, SYN2, TBCD, TCF4, TRH, TSC1, TSC2, SLC30A1, MPDZ, NRP2, SIGMAR1, PNKP, MLC1, GHRL, RBFOX1, CNNM2, PLPPR1,
SLC17A7, MIB1, PIGM, HCN1

Score 0.1 to 0.3 (83):
- ABCB1 (ATP binding cassette subfamily B member 1)
- SCN1A (sodium voltage-gated channel alpha subunit 1)
- KCNT1 (potassium sodium-activated channel subfamily T member 1)
- PCDH19 (protocadherin 19)
- TBC1D24 (TBC1 domain family member 24)
- PRRT2 (proline rich transmembrane protein 2)
- ADRA2B (adrenoceptor alpha 2B)
- ARF1 (ARF GTPase 1)
- CHD2 (chromodomain helicase DNA binding protein 2)
- CTNND2 (catenin delta 2)
- DNM1 (dynamin 1)
- FLNA (filamin A)
- GABRB3 (gamma-aminobutyric acid type A receptor subunit beta3)
- GABRD (gamma-aminobutyric acid type A receptor subunit delta)
- GRIK2 (glutamate ionotropic receptor kainate type subunit 2)
- HNMT (histamine N-methyltransferase)
- NDST1 (N-deacetylase and N-sulfotransferase 1)
- LAMA2 (laminin subunit alpha 2)
- MAP1B (microtubule associated protein 1B)
- MT-TT (mitochondrially encoded tRNA threonine)
- NF2 (NF2, moesin-ezrin-radixin like (MERLIN) tumor suppressor)
- PDGFB (platelet derived growth factor subunit B)
- PEX6 (peroxisomal biogenesis factor 6)
- PIGC (phosphatidylinositol glycan anchor biosynthesis class C)
- MAPK10 (mitogen-activated protein kinase 10)
- RARS1 (arginyl-tRNA synthetase 1)
- CLIP1 (CAP-Gly domain containing linker protein 1)
- SARS1 (seryl-tRNA synthetase 1)
- SCN8A (sodium voltage-gated channel alpha subunit 8)
- SCN9A (sodium voltage-gated channel alpha subunit 9)
- ST3GAL3 (ST3 beta-galactoside alpha-2,3-sialyltransferase 3)
- SMARCB1 (SWI/SNF related BAF chromatin remodeling complex subunit B1)
- SYN1 (synapsin I)
- CNTN2 (contactin 2)
- EZR (ezrin)
- TUSC3 (tumor suppressor candidate 3)
- PRSS12 (serine protease 12)
- CRADD (CARD and death domain containing adaptor protein)
- AIMP1 (aminoacyl tRNA synthetase complex interacting multifunctional protein 1)
- MED23 (mediator complex subunit 23)
- TECR (trans-2,3-enoyl-CoA reductase)
- DNM1L (dynamin 1L)
- WARS2 (tryptophanyl tRNA synthetase 2, mitochondrial)
- ARFGEF2 (ARF guanine nucleotide exchange factor 2)
- KDM5B (lysine demethylase 5B)
- MAN1B1 (mannosidase alpha class 1B member 1)
- TNIK (TRAF2 and NCK interacting kinase)
- PLCB1 (phospholipase C beta 1)
- CUX2 (cut like homeobox 2)
- WASHC4 (WASH complex subunit 4)
- NEDD4L (NEDD4 like E3 ubiquitin protein ligase)
- SZT2 (SZT2 subunit of KICSTOR complex)
- FRRS1L (ferric chelate reductase 1 like)
- CNTNAP2 (contactin associated protein 2)
- SRPX2 (sushi repeat containing protein X-linked 2)
- DCPS (decapping enzyme, scavenger)
- SLC45A1 (solute carrier family 45 member 1)
- YARS2 (tyrosyl-tRNA synthetase 2)
- CRBN (cereblon)
- RSRC1 (arginine and serine rich coiled-coil 1)
- SUFU (SUFU negative regulator of hedgehog signaling)
- CC2D1A (coiled-coil and C2 domain containing 1A)
- NSUN2 (NOP2/Sun RNA methyltransferase 2)
- LINS1 (lines homolog 1)
- ERMARD (ER membrane associated RNA degradation)
- ALG1 (ALG1 chitobiosyldiphosphodolichol beta-mannosyltransferase)
- FMN2 (formin 2)
- CPA6 (carboxypeptidase A6)
- FERRY3 (FERRY endosomal RAB5 effector complex subunit 3)
- MBOAT7 (membrane bound acylglycerophosphatidylinositol O-acyltransferase MBOAT7)
- FBXO31 (F-box protein 31)
- ZC3H14 (zinc finger CCCH-type containing 14)
- PGAP1 (post-GPI attachment to proteins inositol deacylase 1)
- EDC3 (enhancer of mRNA decapping 3)
- LMAN2L (lectin, mannose binding 2 like)
- MED25 (mediator complex subunit 25)
- TRAPPC9 (trafficking protein particle complex subunit 9)
- METTL23 (methyltransferase 23, arginine)
- B3GALNT2 (beta-1,3-N-acetylgalactosaminyltransferase 2)
- TMTC3 (transmembrane O-mannosyltransferase targeting cadherins 3)
- CYP26C1 (cytochrome P450 family 26 subfamily C member 1)
- TUBB2B (tubulin beta 2B class IIb)
- SAMD12 (sterile alpha motif domain containing 12)

Score below 0.1, mostly text-mined (23):
- SCN2A (sodium voltage-gated channel alpha subunit 2)
- LGI1 (leucine rich glioma inactivated 1)
- CALCA (calcitonin related polypeptide alpha)
- ENO2 (enolase 2)
- MTOR (mechanistic target of rapamycin kinase)
- GNAQ (G protein subunit alpha q)
- STT3A (STT3 oligosaccharyltransferase complex catalytic subunit A)
- KCNQ3 (potassium voltage-gated channel subfamily Q member 3)
- LIFR (LIF receptor subunit alpha)
- ME1 (malic enzyme 1)
- PTEN (phosphatase and tensin homolog)
- S100B (S100 calcium binding protein B)
- STXBP1 (syntaxin binding protein 1)
- UROD (uroporphyrinogen decarboxylase)
- KMT2D (lysine methyltransferase 2D)
- FARS2 (phenylalanyl-tRNA synthetase 2, mitochondrial)
- PNPLA6 (patatin like domain 6, lysophospholipase)
- WDR45 (WD repeat domain 45)
- NLRP1 (NLR family pyrin domain containing 1)
- BACE1 (beta-secretase 1)
- MKS1 (MKS transition zone complex subunit 1)
- FAM20C (FAM20C golgi associated secretory pathway kinase)
- KCNT2 (potassium sodium-activated channel subfamily T member 2)

Disease: Seizures, Focal
UMLS: C0751495
